Bungarus multicinctus: curated Gene Ontology annotations
Source: UniProt-GOA
Evidence codes: EXP inferred from experiment; IPI physical interaction; ISS sequence or structural similarity

L-amino-acid oxidase activity (molecular function, GO:0001716)
- A8QL51 (L-amino-acid oxidase): enables, ISS

metalloendopeptidase activity (molecular function, GO:0004222)
- A8QL49 (Zinc metalloproteinase-disintegrin-like BmMP): enables, ISS

metalloendopeptidase inhibitor activity (molecular function, GO:0008191)
- P34128 (Venom nerve growth factor): enables, ISS

protein binding (molecular function, GO:0005515)
- P60616 (Alpha-bungarotoxin isoform V31): enables, IPI with UniProtKB:Q9UGM1 PMID:25282151
- P60615 (Alpha-bungarotoxin): enables, IPI with UniProtKB:Q05941 PMID:10627589

venom-mediated fibrinogenolysis (biological process, GO:0044485)
- A8QL49: involved in, ISS in interaction with taxon 9606

venom-mediated hemorrhage (biological process, GO:0044358)
- A8QL49: involved in, ISS in interaction with taxon 9606

venom-mediated suppression of platelet aggregation (biological process, GO:0044477)
- A8QL49: involved in, ISS in interaction with taxon 9606

extracellular region (cellular component, GO:0005576)
- P01398 (Kappa-bungarotoxin): located in, EXP PMID:3986193
- Q9PTA7 (Basic phospholipase A2 beta-bungarotoxin A-AL2 chain): located in, ISS
- P60616: located in, EXP PMID:3401449
- Q8JFX7 (Muscarinic toxin BM14): located in, EXP PMID:12437132
- P60615: located in, EXP PMID:5027709
- P15818 (Long neurotoxin homolog): located in, EXP PMID:14559085
- Q9PTA5 (Basic phospholipase A2 beta-bungarotoxin A-AL4 chain): located in, ISS
- P15816 (Kappa-2-bungarotoxin): located in, EXP PMID:2322821
- Q9W727 (Muscarinic toxin-like protein): located in, ISS
- Q9YGH9 (Long neurotoxin homolog NTL2): located in, ISS
- P15817 (Kappa-3-bungarotoxin): located in, EXP PMID:2322821
- Q9YGI0 (Short neurotoxin homolog NTL1): located in, EXP PMID:9844743
- Q9PW19 (Toxin BMLCL): located in, EXP PMID:12437132
- Q9PTA6 (Basic phospholipase A2 beta-bungarotoxin A-AL3 chain): located in, ISS
- P00618 (Basic phospholipase A2 beta-bungarotoxin A2 chain): located in, EXP PMID:7096305
- Q9PTA1 (Basic phospholipase A2 beta-bungarotoxin A-AL1 chain): located in, EXP PMID:7945237; located in, EXP PMID:7704193
- P00619 (Acidic phospholipase A2 beta-bungarotoxin A3 chain): located in, EXP PMID:7096305
- P00617 (Basic phospholipase A2 beta-bungarotoxin A1 chain): located in, EXP PMID:624701; located in, EXP PMID:7096304
- Q9YGJ0 (Gamma-bungarotoxin): located in, EXP PMID:10082161

host extracellular region (cellular component, GO:0043655)
- A8QL49: located in, ISS
